# PMC4261819 F1

Organism: Homo sapiens
Source: Enrichr library PFOCR Pathways 2023
Set type: genes read from a pathway figure of a published paper
Resource: https://pfocr.wikipathways.org/

Genes (12):
BTRC, CARD10, CD40, IRAK2, IRAK4, KLF2, KLF4, MYD88, TAB1, TAB2, TAB3, TRAF6

Study: PMC4261819
